RAF1 (Homo sapiens): relations recorded in curated interaction databases (part 1 of 3)

RAF1 interacts with A1CF (BioGRID) [PMID 36244648]; A2M (BioGRID) [PMID 36244648]; A4GALT (BioGRID) [PMID 36244648]; AAK1 (BioGRID) [PMID 36244648]; AARSD1 (IntAct) [PMID 25036637]; AATF (BioGRID) [PMID 36244648]; ABCB5 (BioGRID) [PMID 28205554]; ABCD3 (IntAct/BioGRID) [PMID 31980649]; ABCF1 (IntAct) [PMID 37045861]; ABCF2 (IntAct/BioGRID) [PMID 31980649]; ABHD14B (BioGRID) [PMID 36244648]; ABT1 (BioGRID) [PMID 36244648]; ACAD11 (BioGRID) [PMID 36244648]; ACADSB (BioGRID) [PMID 36244648]; ACIN1 (BioGRID) [PMID 36244648]; ACLY (BioGRID) [PMID 36244648]; ACOT13 (BioGRID) [PMID 36244648]; ACOX1 (IntAct/BioGRID) [PMID 26496610]; ACSL4 (BioGRID) [PMID 36244648]; ACTL6A (IntAct) [PMID 37045861]; ACTN3 (BioGRID) [PMID 36244648]; ACTR1A (BioGRID) [PMID 34079125]; ACTR3 (BioGRID) [PMID 36244648]; ADCY6 (HPRD) [PMID 15470083]; ADD1 (BioGRID) [PMID 36244648].
RAF1 interacts with ADD3 (BioGRID) [PMID 36244648]; ADH1B (BioGRID) [PMID 36244648]; AFF4 (BioGRID) [PMID 36244648]; AFG3L2 (IntAct) [PMID 37045861]; AFP (BioGRID) [PMID 36244648]; AGK (BioGRID) [PMID 36244648]; AGL (BioGRID) [PMID 36244648]; AGO1 (IntAct) [PMID 37045861]; AGO2 (BioGRID) [PMID 36244648]; AGO3 (BioGRID) [PMID 36244648]; AGPS (BioGRID) [PMID 36244648]; AGTPBP1 (BioGRID) [PMID 36244648]; AGTR1 (BioGRID/HPRD) [PMID 8753867, 11226259]; AHCTF1 (BioGRID) [PMID 36244648]; AHCY (BioGRID) [PMID 36244648]; AHNAK (BioGRID) [PMID 36244648]; AHR (BioGRID) [PMID 36244648]; AIFM1 (IntAct/BioGRID) [PMID 31980649, 36244648]; AIMP1 (IntAct/BioGRID) [PMID 36244648, 37045861]; AIMP2 (BioGRID) [PMID 36244648]; AIP (IntAct/BioGRID) [PMID 32707033, 36244648]; AK4 (BioGRID) [PMID 36244648]; AKAP1 (BioGRID) [PMID 34079125]; AKAP17A (BioGRID) [PMID 36244648]; AKAP8 (BioGRID) [PMID 36244648].
RAF1 interacts with AKAP8L (IntAct/BioGRID) [PMID 31980649, 36244648, 37045861]; AKAP9 (BioGRID) [PMID 36244648]; AKR1B10 (BioGRID) [PMID 36244648]; AKR1C1 (BioGRID) [PMID 36244648]; AKR1C2 (BioGRID) [PMID 36244648]; AKR1C3 (BioGRID) [PMID 36244648]; AKT1 (IntAct/BioGRID/HPRD) [PMID 10576742, 19058874, 19197339, 25241761, 28205554]; ALDH18A1 (BioGRID) [PMID 36244648]; ALDH1A3 (IntAct/BioGRID) [PMID 31980649]; ALDOA (BioGRID) [PMID 36244648]; ALKBH5 (BioGRID) [PMID 36244648]; ALOX15 (DIP) [PMID 21831839]; ALYREF (BioGRID) [PMID 36244648]; AMBP (BioGRID) [PMID 36244648]; AMBRA1 (IntAct) [PMID 37045861]; AMER1 (IntAct/BioGRID) [PMID 27173435]; AMOTL2 (IntAct) [PMID 37045861]; ANGEL1 (IntAct) [PMID 37045861]; ANK2 (BioGRID) [PMID 36244648]; ANKHD1 (BioGRID) [PMID 36244648]; ANKRD17 (BioGRID) [PMID 36244648]; ANKRD36B (BioGRID) [PMID 36244648]; ANKZF1 (BioGRID) [PMID 36244648]; ANXA13 (BioGRID) [PMID 36244648]; ANXA2 (BioGRID) [PMID 36244648].
RAF1 interacts with ANXA4 (BioGRID) [PMID 36244648]; ANXA5 (BioGRID) [PMID 36244648]; ANXA6 (BioGRID) [PMID 36244648]; AP1B1 (BioGRID) [PMID 36244648]; AP2A1 (BioGRID) [PMID 36244648]; AP2A2 (BioGRID) [PMID 36244648]; AP2B1 (BioGRID) [PMID 36244648]; AP2M1 (BioGRID) [PMID 36244648]; AP2S1 (BioGRID) [PMID 36244648]; AP3B1 (BioGRID) [PMID 36244648]; AP3D1 (BioGRID) [PMID 36244648]; AP3M1 (BioGRID) [PMID 36244648]; APMAP (BioGRID) [PMID 36244648]; APOA1 (BioGRID) [PMID 36244648]; APOB (BioGRID) [PMID 36244648]; APOBEC3F (BioGRID) [PMID 36244648]; APP (IntAct) [PMID 32814053]; APRT (BioGRID) [PMID 36244648]; APTX (BioGRID) [PMID 36244648]; AR (BioGRID/HPRD) [PMID 8349631]; ARAF (IntAct/DIP/BioGRID) [PMID 20130576, 31980649, 34017080, 35271311]; ARCN1 (BioGRID) [PMID 36244648]; ARF1 (BioGRID) [PMID 36244648]; ARF4 (BioGRID) [PMID 36244648]; ARF5 (BioGRID) [PMID 36736316].
RAF1 interacts with ARF6 (BioGRID) [PMID 36244648]; ARHGAP5 (BioGRID) [PMID 36244648]; ARHGDIA (BioGRID) [PMID 36244648]; ARHGEF2 (BioGRID) [PMID 36244648]; ARHGEF26 (IntAct) [PMID 37045861]; ARHGEF40 (BioGRID) [PMID 36244648]; ARID1A (IntAct) [PMID 37045861]; ARL1 (IntAct/BioGRID) [PMID 31980649, 36244648]; ARL2 (BioGRID) [PMID 36244648]; ARL6IP4 (BioGRID) [PMID 36244648]; ARL8B (BioGRID) [PMID 35271311]; ARMC5 (BioGRID) [PMID 35687106]; ARNT (BioGRID) [PMID 28205554]; ARPC4 (BioGRID) [PMID 36244648]; ARRB2 (BioGRID/HPRD) [PMID 11226259, 17666399]; ASCC2 (IntAct/BioGRID) [PMID 36244648, 37045861]; ASCC3 (IntAct/BioGRID) [PMID 36244648, 37045861]; ASGR1 (BioGRID) [PMID 36244648]; ASNSD1 (BioGRID) [PMID 36244648]; ASPH (BioGRID) [PMID 36244648]; ATAD3A (IntAct/BioGRID) [PMID 31980649]; ATP13A1 (BioGRID) [PMID 36244648]; ATP1A1 (BioGRID) [PMID 36244648]; ATP1B1 (BioGRID) [PMID 36244648]; ATP2B4 (BioGRID) [PMID 36244648].
RAF1 interacts with ATP5F1A (IntAct/BioGRID) [PMID 36244648, 37045861]; ATP5F1B (IntAct/BioGRID) [PMID 36244648, 37045861]; ATP6V1A (BioGRID) [PMID 36244648]; ATP6V1G1 (BioGRID) [PMID 36244648]; ATXN10 (BioGRID) [PMID 36244648]; ATXN2 (BioGRID) [PMID 36244648]; ATXN2L (BioGRID) [PMID 36244648]; AUH (BioGRID) [PMID 36244648]; AURKAIP1 (BioGRID) [PMID 36244648]; AURKB (BioGRID) [PMID 31586073]; AVEN (BioGRID) [PMID 36244648]; AVL9 (BioGRID) [PMID 36244648]; B3GALT6 (BioGRID) [PMID 36244648]; BAD (IntAct/BioGRID) [PMID 15849194, 19667065, 23397142, 25241761]; BAG1 (IntAct/BioGRID/HPRD) [PMID 8692945, 11231577]; BAG2 (IntAct/BioGRID) [PMID 25036637, 31980649, 37045861]; BAG4 (IntAct) [PMID 37045861]; BAIAP2 (BioGRID) [PMID 36244648]; BAP1 (BioGRID) [PMID 35446349]; BAZ1A (BioGRID) [PMID 36244648]; BCAS2 (BioGRID) [PMID 36244648]; BCCIP (BioGRID) [PMID 36244648]; BCKDK (BioGRID) [PMID 36244648]; BCL2 (BioGRID/HPRD) [PMID 8929532, 12488548, 15849194]; BCL2L1 (IntAct/BioGRID) [PMID 8929532, 25241761].
RAF1 interacts with BCL6 (BioGRID) [PMID 15849194]; BCL7B (BioGRID) [PMID 36244648]; BCLAF1 (BioGRID) [PMID 36244648]; BDH1 (BioGRID) [PMID 36244648]; BECN1 (BioGRID) [PMID 28205554]; BHLHA15 (BioGRID) [PMID 36244648]; BIRC2 (BioGRID) [PMID 19011619]; BIRC3 (BioGRID) [PMID 19011619]; BIRC5 (BioGRID) [PMID 36244648]; BIRC7 (BioGRID) [PMID 22711539]; BLVRB (BioGRID) [PMID 36244648]; BMI1 (BioGRID) [PMID 36244648]; BMS1 (BioGRID) [PMID 36244648]; BOP1 (BioGRID) [PMID 36244648]; BRAF (BIND/IntAct/DIP/BioGRID/HPRD) [PMID 1971006, 11325826, 15035987, 18332145, 20130576, 20141835 and 17 more]; BRAP (BioGRID) [PMID 18332145]; BRCC3 (BioGRID) [PMID 36244648]; BRD1 (BioGRID) [PMID 31753913]; BRD7 (BioGRID) [PMID 36244648]; BRIX1 (BioGRID) [PMID 36244648]; BUB3 (BioGRID) [PMID 36244648]; BUD23 (BioGRID) [PMID 36244648]; BUD31 (BioGRID) [PMID 36244648]; C17orf49 (BioGRID) [PMID 36244648]; C1D (BioGRID) [PMID 36244648].
RAF1 interacts with C1orf174 (BioGRID) [PMID 36244648]; C1orf35 (BioGRID) [PMID 36244648]; C2orf49 (BioGRID) [PMID 36244648]; C2orf68 (BioGRID) [PMID 36244648]; C3P1 (BioGRID) [PMID 36244648]; C4A (BioGRID) [PMID 36244648]; C4B (BioGRID) [PMID 36244648]; C4B_2 (BioGRID) [PMID 36244648]; C5 (BioGRID) [PMID 36244648]; C7orf50 (IntAct) [PMID 37045861]; C8orf33 (BioGRID) [PMID 36244648]; CA3 (BioGRID) [PMID 36244648]; CAAP1 (BioGRID) [PMID 36244648]; CACTIN (BioGRID) [PMID 36244648]; CACYBP (IntAct) [PMID 25036637]; CALM1 (IntAct/BioGRID) [PMID 11585916, 37045861]; CALM2 (IntAct/BioGRID) [PMID 11585916, 37045861]; CALM3 (IntAct/BioGRID) [PMID 11585916, 37045861]; CALU (IntAct/BioGRID) [PMID 25852190, 26496610, 31980649]; CAPNS1 (BioGRID) [PMID 36244648]; CAPRIN1 (BioGRID) [PMID 36244648]; CAPZA1 (IntAct) [PMID 37045861]; CAPZA2 (BioGRID) [PMID 36244648]; CAPZB (IntAct) [PMID 37045861]; CARM1 (IntAct/BioGRID) [PMID 32707033].
RAF1 interacts with CASC3 (BioGRID) [PMID 36244648]; CASK (IntAct) [PMID 37045861]; CASP8 (IntAct) [PMID 32814053]; CASZ1 (IntAct/BioGRID) [PMID 25640309]; CAVIN1 (BioGRID) [PMID 36244648]; CBLC (BioGRID) [PMID 28205554]; CBX2 (BioGRID) [PMID 36244648]; CBX3 (BioGRID) [PMID 36244648]; CBX8 (BioGRID) [PMID 36244648]; CC2D1A (BioGRID) [PMID 36244648]; CCAR1 (BioGRID) [PMID 36244648]; CCAR2 (IntAct/BioGRID) [PMID 31980649, 37045861]; CCDC106 (BioGRID) [PMID 36244648]; CCDC124 (IntAct/BioGRID) [PMID 36244648, 37045861]; CCDC47 (BioGRID) [PMID 36244648]; CCDC59 (BioGRID) [PMID 36244648]; CCDC77 (BioGRID) [PMID 36244648]; CCDC86 (BioGRID) [PMID 36244648]; CCND2 (BioGRID) [PMID 28205554]; CCNF (BioGRID) [PMID 36114006]; CCNK (BioGRID) [PMID 36244648]; CCT2 (IntAct/BioGRID) [PMID 31980649, 37045861]; CCT3 (BIND/IntAct/BioGRID/HPRD) [PMID 12620389, 31980649, 37045861]; CCT4 (IntAct/BioGRID) [PMID 31980649, 37045861]; CCT5 (IntAct/BioGRID) [PMID 31980649, 36244648, 37045861].
RAF1 interacts with CCT6A (IntAct/BioGRID) [PMID 31980649, 37045861]; CCT7 (IntAct/BioGRID) [PMID 31980649, 37045861]; CCT8 (IntAct/BioGRID) [PMID 25852190, 31980649, 36244648, 37045861]; CD2BP2 (BioGRID) [PMID 36244648]; CD44 (BioGRID) [PMID 28205554]; CDC16 (BioGRID) [PMID 36244648]; CDC20 (BioGRID) [PMID 36244648]; CDC25A (IntAct/DIP/BioGRID/HPRD) [PMID 7644510, 7744247, 9230211]; CDC25B (DIP) [PMID 7744247]; CDC37 (IntAct/BioGRID) [PMID 16156789, 16335536, 16611982, 17979178, 24189400, 24292678 and 5 more]; CDC40 (BioGRID) [PMID 36244648]; CDC42BPA (BioGRID) [PMID 36244648]; CDC42BPB (BioGRID) [PMID 36244648]; CDC42EP1 (IntAct) [PMID 37045861]; CDK1 (IntAct/BioGRID) [PMID 32707033]; CDK11B (BioGRID) [PMID 36244648]; CDK12 (BioGRID) [PMID 36244648]; CDK13 (BioGRID) [PMID 36244648]; CDK20 (BioGRID) [PMID 23602568]; CDK2AP1 (BioGRID) [PMID 36244648]; CDK4 (BioGRID) [PMID 28205554]; CDK6 (BioGRID) [PMID 28205554]; CDKN2A (BioGRID) [PMID 28205554]; CDKN2AIPNL (BioGRID) [PMID 36244648]; CDKN2B (BioGRID) [PMID 28205554].
RAF1 interacts with CDKN2C (BioGRID) [PMID 28205554]; CDSN (BioGRID) [PMID 36244648]; CEBPA (BioGRID) [PMID 36244648]; CEBPZ (BioGRID) [PMID 36244648]; CENPV (BioGRID) [PMID 36244648]; CEP131 (BioGRID) [PMID 36244648]; CEP170 (BioGRID) [PMID 36244648]; CEP350 (BioGRID) [PMID 36244648]; CEP78 (BioGRID) [PMID 36244648]; CEP85 (BioGRID) [PMID 36244648]; CETN2 (BioGRID) [PMID 36244648]; CFAP20 (BioGRID) [PMID 36244648]; CFL1 (BioGRID) [PMID 36244648]; CFLAR (IntAct/BioGRID) [PMID 10837247, 16537561, 21988832]; CGGBP1 (BioGRID) [PMID 36244648]; CGN (BioGRID) [PMID 36244648]; CHCHD1 (BioGRID) [PMID 36244648]; CHD1L (BioGRID) [PMID 36244648]; CHD2 (BioGRID) [PMID 36244648]; CHD3 (BioGRID) [PMID 36244648]; CHD4 (BioGRID) [PMID 36244648]; CHD7 (IntAct/BioGRID) [PMID 36244648, 37045861]; CHMP1A (BioGRID) [PMID 36244648]; CHMP2A (BioGRID) [PMID 36244648]; CHMP4B (BioGRID) [PMID 36244648].
RAF1 interacts with CHTOP (BioGRID) [PMID 36244648]; CIAO2B (BioGRID) [PMID 23891004]; CIDEA (BioGRID) [PMID 36244648]; CIRBP (BioGRID) [PMID 36244648]; CIT (BioGRID) [PMID 31586073]; CKAP2L (BioGRID) [PMID 36244648]; CKAP4 (BioGRID) [PMID 36244648]; CKB (BioGRID) [PMID 36244648]; CKMT1A (IntAct) [PMID 37045861]; CKMT1B (IntAct) [PMID 37045861]; CLASP1 (BioGRID) [PMID 36244648]; CLASP2 (BioGRID) [PMID 36244648]; CLEC16A (BioGRID) [PMID 36538041]; CLIC1 (BioGRID) [PMID 36244648]; CLINT1 (BioGRID) [PMID 36244648]; CLIP1 (BioGRID) [PMID 36244648]; CLIP2 (BioGRID) [PMID 36244648]; CLPB (IntAct/BioGRID) [PMID 36244648, 37045861]; CLPX (BioGRID) [PMID 36244648]; CLTA (BioGRID) [PMID 36244648]; CLTB (IntAct/BioGRID) [PMID 36244648, 37045861]; CLTC (IntAct/BioGRID) [PMID 36244648, 37045861]; CMSS1 (BioGRID) [PMID 36244648]; CNBP (BioGRID) [PMID 36244648]; CNKSR1 (BioGRID/HPRD) [PMID 15075335].
RAF1 interacts with CNKSR2 (BioGRID) [PMID 14597674]; CNN2 (BioGRID) [PMID 36244648]; CNOT1 (BioGRID) [PMID 36244648]; CNP (BioGRID) [PMID 36244648]; COBLL1 (BioGRID) [PMID 36244648]; COG5 (HPRD) [PMID 12717443]; COIL (BioGRID) [PMID 36244648]; COL11A1 (BioGRID) [PMID 36244648]; COL14A1 (BioGRID) [PMID 36244648]; COL18A1 (BioGRID) [PMID 36244648]; COL2A1 (BioGRID) [PMID 36244648]; COL5A2 (BioGRID) [PMID 36244648]; COPA (BioGRID) [PMID 36244648]; COPB1 (BioGRID) [PMID 36244648]; COPE (BioGRID) [PMID 36244648]; COPG1 (BioGRID) [PMID 36244648]; COPS3 (BIND/IntAct/BioGRID/HPRD) [PMID 12620389, 29970115]; COPS5 (IntAct/BioGRID) [PMID 26496610]; COPS7A (BioGRID) [PMID 16364241]; COQ8A (BioGRID) [PMID 36244648]; CORO1B (BioGRID) [PMID 36244648]; COX20 (BioGRID) [PMID 36244648]; CPEB4 (BioGRID) [PMID 36244648]; CPM (BioGRID) [PMID 36244648]; CPNE1 (BioGRID) [PMID 36244648].
RAF1 interacts with CPNE7 (BioGRID) [PMID 36244648]; CPNE8 (BioGRID) [PMID 36244648]; CPS1 (BIND/IntAct/HPRD) [PMID 12620389]; CPSF1 (BioGRID) [PMID 36244648]; CPSF2 (BioGRID) [PMID 36244648]; CPSF4 (BioGRID) [PMID 36244648]; CPSF6 (IntAct/BioGRID) [PMID 36244648, 37045861]; CPSF7 (BioGRID) [PMID 36244648]; CRBN (BioGRID) [PMID 32778845, 36244648]; CRIPT (BioGRID) [PMID 36244648]; CRKL (IntAct/BioGRID) [PMID 23397142]; CRNKL1 (BioGRID) [PMID 36244648]; CRYZ (BioGRID) [PMID 36244648]; CSDE1 (IntAct/BioGRID) [PMID 36244648, 37045861]; CSE1L (BioGRID) [PMID 36244648]; CSNK1A1 (BioGRID) [PMID 27684187]; CSNK1D (BioGRID) [PMID 36244648]; CSNK1G1 (BioGRID) [PMID 36244648]; CSNK2A1 (BioGRID) [PMID 36244648]; CSNK2A2 (BioGRID) [PMID 36244648]; CSNK2B (BioGRID) [PMID 36244648]; CSTA (BioGRID) [PMID 36244648]; CTCF (BioGRID) [PMID 36244648]; CTNNA2 (BioGRID) [PMID 36244648]; CTNNB1 (BioGRID) [PMID 36244648].
RAF1 interacts with CTNNBL1 (BioGRID) [PMID 36244648]; CTNND1 (BioGRID) [PMID 36244648]; CTPS1 (IntAct) [PMID 37045861]; CTSA (BioGRID) [PMID 36244648]; CTSC (BioGRID) [PMID 36244648]; CUL1 (BioGRID) [PMID 36244648]; CUL3 (BioGRID) [PMID 35563538]; CUL4A (BioGRID) [PMID 32235678]; CUTA (BioGRID) [PMID 36244648]; CUTC (BioGRID) [PMID 36244648]; CWC15 (BioGRID) [PMID 36244648]; CWC25 (BioGRID) [PMID 36244648]; CXCR6 (BioGRID) [PMID 36244648]; CYB5R3 (BioGRID) [PMID 36244648]; DAB1 (BioGRID) [PMID 36244648]; DAD1 (BioGRID) [PMID 36244648]; DARS1 (BioGRID) [PMID 36244648]; DAZAP1 (BioGRID) [PMID 36244648]; DBR1 (BioGRID) [PMID 36244648]; DCAF7 (BioGRID) [PMID 36244648]; DCAF8 (BioGRID) [PMID 16364241, 34017080]; DCD (BioGRID) [PMID 36244648]; DCP2 (BioGRID) [PMID 36244648]; DCTPP1 (IntAct) [PMID 37045861]; DCUN1D3 (BioGRID) [PMID 36244648].
RAF1 interacts with DDB1 (BioGRID) [PMID 34017080, 36244648]; DDOST (BioGRID) [PMID 36244648]; DDX10 (BioGRID) [PMID 36244648]; DDX18 (BioGRID) [PMID 36244648]; DDX20 (BioGRID) [PMID 36244648]; DDX21 (BioGRID) [PMID 36244648]; DDX23 (BioGRID) [PMID 36244648]; DDX27 (BioGRID) [PMID 36244648]; DDX28 (BioGRID) [PMID 36244648]; DDX31 (BioGRID) [PMID 36244648]; DDX39B (BioGRID) [PMID 36244648]; DDX3Y (BioGRID) [PMID 36244648]; DDX41 (BioGRID) [PMID 36244648]; DDX46 (BioGRID) [PMID 36244648]; DDX47 (BioGRID) [PMID 36244648]; DDX52 (BioGRID) [PMID 36244648]; DDX56 (BioGRID) [PMID 36244648]; DDX6 (BioGRID) [PMID 36244648]; DECR1 (BioGRID) [PMID 36244648]; DECR2 (BioGRID) [PMID 36244648]; DEFB132 (BioGRID) [PMID 36244648]; DEK (BioGRID) [PMID 36244648]; DENND1A (BioGRID) [PMID 36244648]; DENR (BioGRID) [PMID 36244648]; DGKE (IntAct/BioGRID) [PMID 32707033].
RAF1 interacts with DHCR7 (BioGRID) [PMID 36244648]; DHRS2 (BioGRID) [PMID 36244648]; DHX15 (BioGRID) [PMID 36244648]; DHX16 (BioGRID) [PMID 36244648]; DHX29 (IntAct) [PMID 37045861]; DHX37 (BioGRID) [PMID 36244648]; DHX57 (IntAct/BioGRID) [PMID 36244648, 37045861]; DICER1 (IntAct/BioGRID) [PMID 34017080, 36244648, 37045861]; DIDO1 (BioGRID) [PMID 36244648]; DIRAS2 (BioGRID) [PMID 36244648]; DKC1 (BioGRID) [PMID 36244648]; DKK1 (BioGRID) [PMID 36244648]; DLAT (BioGRID) [PMID 36244648]; DLG5 (BioGRID) [PMID 36244648]; DLST (BioGRID) [PMID 36244648]; DMPK (HPRD) [PMID 10869570]; DNAJA1 (IntAct/BioGRID) [PMID 25852190]; DNAJA2 (IntAct/BioGRID) [PMID 31980649]; DNAJB6 (IntAct/BioGRID) [PMID 32707033]; DNAJB9 (BioGRID) [PMID 36244648]; DNAJC10 (IntAct) [PMID 37045861]; DNAJC9 (BioGRID) [PMID 36244648]; DNMT1 (BioGRID) [PMID 36244648]; DNTTIP1 (IntAct/BioGRID) [PMID 36244648, 37045861]; DOCK7 (BioGRID) [PMID 36244648].
RAF1 interacts with DPF2 (IntAct) [PMID 37045861]; DPM1 (IntAct/BioGRID) [PMID 31980649, 36244648]; DPP4 (BioGRID) [PMID 36244648]; DRG1 (IntAct/BioGRID) [PMID 36244648, 37045861]; DRG2 (BioGRID) [PMID 36244648]; DROSHA (BioGRID) [PMID 36244648]; DSG1 (IntAct/BioGRID) [PMID 31980649, 36244648]; DSG2 (BioGRID) [PMID 36244648]; DSP (BioGRID) [PMID 36244648]; DTD1 (BioGRID) [PMID 36244648]; DUS2 (BioGRID) [PMID 36244648]; DUSP11 (BioGRID) [PMID 36244648]; DUSP2 (BioGRID) [PMID 28675297]; DVL2 (BioGRID) [PMID 34299191]; DYNC1H1 (IntAct/BioGRID) [PMID 36244648, 37045861]; DYNLL1 (IntAct/BioGRID) [PMID 27173435]; DYNLL2 (IntAct/BioGRID) [PMID 27173435]; DYNLRB1 (BioGRID) [PMID 36244648]; E4F1 (IntAct) [PMID 37045861]; EBNA1BP2 (BioGRID) [PMID 36244648]; EBP (BioGRID) [PMID 36244648]; ECH1 (BioGRID) [PMID 36244648]; ECHS1 (BioGRID) [PMID 36244648]; EDF1 (BioGRID) [PMID 36244648]; EEA1 (BioGRID) [PMID 36244648].
RAF1 interacts with EEF1A1 (BioGRID) [PMID 17332776, 36244648]; EEF1A2 (BioGRID) [PMID 36244648]; EEF1AKMT3 (BioGRID) [PMID 33961781]; EEF1B2 (IntAct) [PMID 37045861]; EEF1D (IntAct/BioGRID) [PMID 36244648, 37045861]; EEF1E1 (IntAct/BioGRID) [PMID 26496610, 37045861]; EEF1G (IntAct/BioGRID) [PMID 36244648, 37045861]; EEF2 (IntAct/BioGRID) [PMID 36244648, 37045861]; EEFSEC (BioGRID) [PMID 36244648]; EFEMP1 (BIND/IntAct/HPRD) [PMID 12620389]; EFTUD2 (IntAct) [PMID 37045861]; EGFR (IntAct/BioGRID) [PMID 24658140, 25402006, 31980649]; EGLN3 (BioGRID) [PMID 26972000]; EHD1 (BioGRID) [PMID 36244648]; EHHADH (BioGRID) [PMID 36244648]; EIF2AK2 (BioGRID) [PMID 36244648]; EIF2AK4 (BioGRID) [PMID 36244648]; EIF2B1 (BioGRID) [PMID 36244648]; EIF2B4 (BioGRID) [PMID 36244648]; EIF2S1 (IntAct) [PMID 37045861]; EIF2S2 (IntAct) [PMID 37045861]; EIF2S3 (IntAct) [PMID 37045861]; EIF3A (IntAct) [PMID 37045861]; EIF3B (IntAct) [PMID 37045861]; EIF3C (IntAct) [PMID 37045861].
RAF1 interacts with EIF3CL (IntAct) [PMID 37045861]; EIF3D (IntAct/BioGRID) [PMID 27173435, 37045861]; EIF3E (IntAct) [PMID 37045861]; EIF3F (IntAct) [PMID 37045861]; EIF3G (IntAct) [PMID 37045861]; EIF3H (IntAct) [PMID 37045861]; EIF3I (IntAct) [PMID 37045861]; EIF3K (IntAct) [PMID 37045861]; EIF3L (IntAct) [PMID 37045861]; EIF3M (IntAct) [PMID 37045861]; EIF4A1 (IntAct) [PMID 37045861]; EIF4B (IntAct) [PMID 37045861]; EIF4E (IntAct) [PMID 37045861]; EIF4G1 (BioGRID) [PMID 36244648]; EIF6 (BioGRID) [PMID 36244648]; ELAVL1 (BioGRID) [PMID 36244648]; ELOA (BioGRID) [PMID 36244648]; ELOC (BioGRID) [PMID 36244648]; ELP1 (BioGRID) [PMID 36244648]; EMC7 (BioGRID) [PMID 36244648]; EMD (IntAct/BioGRID) [PMID 25852190, 31980649, 36244648]; EML4 (BioGRID) [PMID 36244648]; ENO1 (IntAct/BioGRID) [PMID 36244648, 37045861]; EP400 (BioGRID) [PMID 36244648]; EPB41L2 (BioGRID) [PMID 36244648].
RAF1 interacts with EPB41L5 (BioGRID) [PMID 36244648]; EPHA2 (BioGRID) [PMID 28205554, 36244648]; EPRS1 (BioGRID) [PMID 36244648]; ERAL1 (BioGRID) [PMID 36244648]; ERAS (BioGRID) [PMID 12774123]; ERBB2 (BioGRID) [PMID 28205554]; ERBIN (HPRD) [PMID 16301319]; ERCC3 (BioGRID) [PMID 36244648]; ERH (BioGRID) [PMID 36244648]; ERLIN1 (BioGRID) [PMID 36244648]; ERP29 (BioGRID) [PMID 36244648]; ESCO2 (BioGRID) [PMID 36244648]; ESYT1 (BioGRID) [PMID 36244648]; ETFA (BioGRID) [PMID 36244648]; ETFB (BioGRID) [PMID 36244648]; EWSR1 (BioGRID) [PMID 36244648]; EXOSC10 (BioGRID) [PMID 36244648]; EXOSC9 (BioGRID) [PMID 36244648]; F2 (BioGRID) [PMID 36244648]; F8 (BioGRID) [PMID 17666399]; FABP1 (BioGRID) [PMID 36244648]; FAM111A (BioGRID) [PMID 36244648]; FAM120A (BioGRID) [PMID 36244648]; FAM120C (BioGRID) [PMID 36244648]; FAM133A (BioGRID) [PMID 36244648].
RAF1 interacts with FAM174A (BioGRID) [PMID 33961781]; FAM32A (BioGRID) [PMID 36244648]; FAM50A (BioGRID) [PMID 36244648]; FAM76B (BioGRID) [PMID 36244648]; FAM91A1 (BioGRID) [PMID 36244648]; FAM98A (BioGRID) [PMID 36244648]; FAM98B (BioGRID) [PMID 36244648]; FANCD2 (IntAct/BioGRID) [PMID 31980649]; FARP1 (BioGRID) [PMID 36244648]; FARSA (IntAct/BioGRID) [PMID 36244648, 37045861]; FARSB (BioGRID) [PMID 36244648]; FASN (IntAct/BioGRID) [PMID 36244648, 37045861]; FASTKD2 (IntAct) [PMID 37045861]; FBL (BioGRID) [PMID 36244648]; FBXL6 (BioGRID) [PMID 36244648]; FBXO11 (BioGRID) [PMID 36244648]; FBXO2 (BioGRID) [PMID 36244648]; FBXO21 (BioGRID) [PMID 36244648]; FBXO24 (BioGRID) [PMID 36244648]; FBXO30 (BioGRID) [PMID 36244648]; FBXO46 (BioGRID) [PMID 36244648]; FCF1 (BioGRID) [PMID 36244648]; FEN1 (BioGRID) [PMID 36244648]; FGFR4 (BioGRID) [PMID 28205554]; FIP1L1 (BioGRID) [PMID 36244648].
RAF1 interacts with FKBP11 (BioGRID) [PMID 36244648]; FKBP3 (BioGRID) [PMID 36244648]; FKBP5 (BioGRID) [PMID 35271311]; FKBPL (IntAct) [PMID 25036637]; FLG2 (BioGRID) [PMID 36244648]; FLII (BioGRID) [PMID 36244648]; FLNA (BioGRID) [PMID 36244648]; FLOT1 (BioGRID) [PMID 34079125, 36244648]; FLRT3 (BioGRID) [PMID 36244648]; FMNL2 (BioGRID) [PMID 36244648]; FMR1 (BioGRID) [PMID 36244648]; FN1 (BioGRID) [PMID 36244648]; FNBP4 (BioGRID) [PMID 36244648]; FOXK2 (BioGRID) [PMID 36244648]; FRG1 (BioGRID) [PMID 36244648]; FTH1 (BioGRID) [PMID 36244648]; FTL (BioGRID) [PMID 36244648]; FTSJ1 (BioGRID) [PMID 36244648]; FTSJ3 (BioGRID) [PMID 36244648]; FUBP3 (BioGRID) [PMID 36244648]; FXR1 (BioGRID) [PMID 36244648]; FXR2 (BioGRID) [PMID 36244648]; FYCO1 (BioGRID) [PMID 16364241]; FYN (BioGRID/HPRD) [PMID 7517401]; G3BP1 (BioGRID) [PMID 36244648].
RAF1 interacts with G3BP2 (BioGRID) [PMID 36244648]; GADD45GIP1 (BioGRID) [PMID 36244648]; GALK1 (BioGRID) [PMID 36244648]; GAPDH (IntAct/BioGRID) [PMID 36244648, 37045861]; GAR1 (IntAct/BioGRID) [PMID 36244648, 37045861]; GARS1 (BioGRID) [PMID 36244648]; GAS2L3 (BioGRID) [PMID 36244648]; GATA4 (BioGRID) [PMID 36244648]; GATAD2A (BioGRID) [PMID 36244648]; GBF1 (BioGRID) [PMID 36244648]; GCLM (BioGRID) [PMID 36244648]; GCN1 (IntAct/BioGRID) [PMID 31980649, 36244648]; GDF15 (BioGRID) [PMID 36244648]; GEMIN2 (BioGRID) [PMID 36244648]; GEMIN4 (BioGRID) [PMID 36244648]; GEMIN5 (IntAct) [PMID 37045861]; GFPT1 (BioGRID) [PMID 36244648]; GGCX (BioGRID) [PMID 36244648]; GLIS2 (BioGRID) [PMID 28205554]; GLUD1 (IntAct/BioGRID) [PMID 32707033]; GLYR1 (BioGRID) [PMID 36244648]; GNAS (BioGRID) [PMID 36244648]; GNB1 (BioGRID) [PMID 36244648]; GNB2 (DIP/BioGRID/HPRD) [PMID 7782277]; GNG2 (HPRD) [PMID 7782277].
RAF1 interacts with GNG4 (BioGRID/HPRD) [PMID 7782277]; GNL1 (BioGRID) [PMID 36244648]; GNL2 (BioGRID) [PMID 36244648]; GNL3 (BioGRID) [PMID 36244648]; GOLGA2 (BioGRID) [PMID 36244648]; GOLGA8B (BioGRID) [PMID 36244648]; GPATCH11 (BioGRID) [PMID 36244648]; GPATCH2 (BioGRID) [PMID 36244648]; GPATCH4 (BioGRID) [PMID 36244648]; GPC3 (BioGRID) [PMID 36244648]; GPI (BioGRID) [PMID 36244648]; GPKOW (BioGRID) [PMID 36244648]; GPRASP2 (BioGRID) [PMID 24778252]; GRB10 (BioGRID/HPRD) [PMID 9553107, 10585452]; GRM1 (BioGRID) [PMID 28205554]; GRN (BioGRID) [PMID 36244648]; GRPEL1 (BioGRID) [PMID 36244648]; GRSF1 (BioGRID) [PMID 36244648]; GTF2E2 (BioGRID) [PMID 36244648]; GTF2I (BioGRID) [PMID 36244648]; GTF3C4 (IntAct/BioGRID) [PMID 32707033]; GTPBP1 (BioGRID) [PMID 36244648]; GTPBP10 (BioGRID) [PMID 36244648]; GTPBP4 (BioGRID) [PMID 36244648]; GZF1 (BioGRID) [PMID 36244648].